viral infectious disease
Mus musculus, Alliance of Genome Resources disease annotations

A disease by infectious agent that results in infection, has material basis in Viruses.

Identifier: DOID:934
Synonyms: Viral Disease; viral diseases; Viral Infection; viral infections; Viral Infectious Diseases; Virus Disease
Parent terms: is a disease by infectious agent
Child terms with annotated genes: polyomavirus-associated nephropathy (2); adult T-cell leukemia/lymphoma (16); immunodeficiency 31B (1); viral pneumonia (5); hand, foot and mouth disease (3); vestibular neuronitis (1); respiratory syncytial virus infectious disease (45); viral hepatitis (203); acute disseminated encephalomyelitis (5); chronic fatigue syndrome (16); viral exanthem (1); DNA Virus Infections (194); Viral Skin Diseases (61); Opportunistic Infections (104); RNA Virus Infections (442); Central Nervous System Viral Diseases (17); Sexually Transmitted Diseases (154); Slow Virus Diseases (40); Tumor Virus Infections (94); Viral Eye Infections (19); Arbovirus Infections (48)
Further genes annotated only to more specific terms: 551
Evidence codes: IEA electronic annotation; TAS traceable author statement

Associated genes (61):
- Muc1 (mucin 1, transmembrane): marker via orthology, IEA based on MUC1 (Hsa)
- Muc5ac (mucin 5, subtypes A and C, tracheobronchial/gastric): marker via orthology, IEA based on MUC5AC (Hsa)
- Il1rn (interleukin 1 receptor antagonist): implicated via orthology, IEA based on IL1RN (Hsa)
- Csf2 (colony stimulating factor 2 (granulocyte-macrophage)): marker via orthology, IEA based on CSF2 (Hsa)
- Ccl5 (C-C motif chemokine ligand 5): implicated via orthology, IEA based on CCL5 (Hsa) | marker via orthology, IEA based on CCL5 (Hsa)
- Il33 (interleukin 33): marker via orthology, IEA based on IL33 (Hsa)
- Dock8 (dedicator of cytokinesis 8): implicated via orthology, IEA based on DOCK8 (Hsa)
- Casp1 (caspase 1): marker via orthology, IEA based on CASP1 (Hsa)
- Ube2h (ubiquitin-conjugating enzyme E2H): implicated via orthology, IEA based on UbcE2H (Dme)
- Adam33 (a disintegrin and metallopeptidase domain 33): implicated via orthology, IEA based on ADAM33 (Hsa)
- Cxcl10 (C-X-C motif chemokine ligand 10): marker via orthology, IEA based on CXCL10 (Hsa), Cxcl10 (Rno)
- Mpo (myeloperoxidase): marker via orthology, IEA based on MPO (Hsa)
- Ehmt1 (euchromatic histone methyltransferase 1): implicated via orthology, IEA based on G9a (Dme)
- Tlr4 (toll-like receptor 4): marker via orthology, IEA based on TLR4 (Hsa)
- Cx3cr1 (C-X3-C motif chemokine receptor 1): implicated via orthology, IEA based on CX3CR1 (Hsa)
- Aicda (activation-induced cytidine deaminase): marker via orthology, IEA based on AICDA (Hsa)
- Spaca5 (sperm acrosome associated 5): implicated via orthology, IEA based on CG8492 (Dme)
- Il1rl1 (interleukin 1 receptor-like 1): implicated via orthology, IEA based on IL1RL1 (Hsa)
- Nos2 (nitric oxide synthase 2, inducible): implicated via orthology, IEA based on NOS2 (Hsa)
- Postn (periostin, osteoblast specific factor): marker via orthology, IEA based on POSTN (Hsa)
- Lalba (lactalbumin, alpha): implicated via orthology, IEA based on CG8492 (Dme)
- Lyzl1 (lysozyme-like 1): implicated via orthology, IEA based on CG8492 (Dme)
- Nfkbia (nuclear factor of kappa light polypeptide gene enhancer in B cells inhibitor, alpha): implicated via orthology, IEA based on NFKBIA (Hsa)
- Bcl2 (B cell leukemia/lymphoma 2): marker via orthology, IEA based on BCL2 (Hsa)
- Tlr5 (toll-like receptor 5): implicated via orthology, IEA based on TLR5 (Hsa)
- Il4ra (interleukin 4 receptor, alpha): implicated via orthology, IEA based on IL4R (Hsa)
- Cd14 (CD14 antigen): implicated via orthology, IEA based on CD14 (Hsa)
- Bst2 (bone marrow stromal cell antigen 2): implicated via orthology, IEA based on BST2 (Hsa)
- Il2rb (interleukin 2 receptor, beta chain): marker via orthology, IEA based on IL2RB (Hsa)
- Abo (ABO, alpha 1-3-N-acetylgalactosaminyltransferase and alpha 1-3-galactosyltransferase): implicated via orthology, IEA based on ABO (Hsa)
- Lyzl6 (lysozyme-like 6): implicated via orthology, IEA based on CG8492 (Dme)
- Spaca3 (sperm acrosome associated 3): implicated via orthology, IEA based on CG8492 (Dme)
- Il15 (interleukin 15): marker via orthology, IEA based on IL15 (Hsa)
- Tnf (tumor necrosis factor): marker via orthology, IEA based on TNF (Hsa) | implicated via orthology, IEA based on TNF (Hsa)
- Ifnl2 (interferon lambda 2): marker via orthology, IEA based on IFNL1 (Hsa)
- Bcl2l1 (BCL2-like 1): marker via orthology, IEA based on BCL2L1 (Hsa)
- Il6 (interleukin 6): marker via orthology, IEA based on IL6 (Hsa)
- Il17a (interleukin 17A): implicated via orthology, IEA based on IL17A (Hsa)
- Vdr (vitamin D (1,25-dihydroxyvitamin D3) receptor): implicated via orthology, IEA based on VDR (Hsa)
- Gria1 (glutamate receptor, ionotropic, AMPA1 (alpha 1)): marker via orthology, IEA based on Gria1 (Rno)
- Ifnl3 (interferon lambda 3): marker via orthology, IEA based on IFNL1 (Hsa)
- Ccl7 (C-C motif chemokine ligand 7): marker via orthology, IEA based on CCL7 (Hsa)
- Il9 (interleukin 9): marker via orthology, IEA based on IL9 (Hsa)
- Tslp (thymic stromal lymphopoietin): marker via orthology, IEA based on TSLP (Hsa)
- Cebpb (CCAAT/enhancer binding protein beta): implicated, TAS (Cebpb<tm1Vpo>) PMID:7744000
- Ehmt2 (euchromatic histone lysine N-methyltransferase 2): implicated via orthology, IEA based on G9a (Dme)
- Klrk1 (killer cell lectin-like receptor subfamily K, member 1): implicated via orthology, IEA based on KLRK1 (Hsa)
- Plat (plasminogen activator, tissue): marker via orthology, IEA based on Plat (Rno)
- Grin2a (glutamate receptor, ionotropic, NMDA2A (epsilon 1)): marker via orthology, IEA based on Grin2a (Rno)
- Ormdl3 (ORM1-like 3 (S. cerevisiae)): marker via orthology, IEA based on ORMDL3 (Hsa)
- Il25 (interleukin 25): marker via orthology, IEA based on IL25 (Hsa)
- Cd46 (CD46 antigen, complement regulatory protein): marker via orthology, IEA based on CD46 (Hsa)
- Lyzl4 (lysozyme-like 4): implicated via orthology, IEA based on CG8492 (Dme)
- Ccr5 (C-C motif chemokine receptor 5): marker via orthology, IEA based on CCR5 (Hsa)
- C3 (complement component 3): implicated via orthology, IEA based on C3 (Hsa)
- Ifng (interferon gamma): marker via orthology, IEA based on Ifng (Rno)
- Igf2r (insulin-like growth factor 2 receptor): implicated via orthology, IEA based on Igf2r (Rno)
- Cxcr3 (C-X-C motif chemokine receptor 3): marker via orthology, IEA based on CXCR3 (Hsa)
- Ccl12 (C-C motif chemokine ligand 12): marker via orthology, IEA based on CCL7 (Hsa)
- Cat (catalase): marker via orthology, IEA based on CAT (Hsa)
- Mir155 (microRNA 155): marker via orthology, IEA based on MIR155 (Hsa)
